microRNA set: GO0045664 regulation of neuron differentiation
Species: Mus musculus
Database: miEAA, miRWalk GO mature

microRNAs (23):
mmu-miR-541-5p, mmu-miR-103-3p, mmu-miR-136-5p, mmu-miR-9-5p, mmu-miR-128-3p, mmu-miR-425-5p, mmu-miR-340-5p, mmu-miR-223-3p, mmu-miR-24-3p, mmu-miR-758-3p, mmu-miR-19b-3p, mmu-miR-181a-5p, mmu-miR-324-3p, mmu-miR-30e-5p, mmu-miR-7b-5p, mmu-miR-301b-3p, mmu-miR-210-3p, mmu-miR-15a-5p, mmu-miR-137-3p, mmu-miR-149-5p, mmu-miR-34b-5p, mmu-miR-124-3p, mmu-miR-17-5p
